negative regulation of T cell apoptotic process (GO:0070233)
Homo sapiens, miEAA, GO Annotations indirect mature

microRNAs (48):
- hsa-let-7g-3p
- hsa-miR-106a-5p
- hsa-miR-106b-5p
- hsa-miR-125a-5p
- hsa-miR-146a-5p
- hsa-miR-17-5p
- hsa-miR-186-3p
- hsa-miR-20a-5p
- hsa-miR-20b-5p
- hsa-miR-214-3p
- hsa-miR-302a-3p
- hsa-miR-302b-3p
- hsa-miR-302c-3p
- hsa-miR-302d-3p
- hsa-miR-302e
- hsa-miR-372-3p
- hsa-miR-373-3p
- hsa-miR-4438
- hsa-miR-4640-5p
- hsa-miR-4726-5p
- hsa-miR-4731-5p
- hsa-miR-4735-5p
- hsa-miR-4775
- hsa-miR-5089-5p
- hsa-miR-512-3p
- hsa-miR-519d-3p
- hsa-miR-520a-3p
- hsa-miR-520b-3p
- hsa-miR-520c-3p
- hsa-miR-520d-3p
- hsa-miR-520e-3p
- hsa-miR-520g-3p
- hsa-miR-520h
- hsa-miR-526b-3p
- hsa-miR-5589-5p
- hsa-miR-590-3p
- hsa-miR-619-5p
- hsa-miR-6504-3p
- hsa-miR-6506-5p
- hsa-miR-6508-3p
- hsa-miR-6512-3p
- hsa-miR-6720-5p
- hsa-miR-6807-5p
- hsa-miR-6849-3p
- hsa-miR-6853-5p
- hsa-miR-7151-3p
- hsa-miR-93-5p
- hsa-miR-98-5p
